Organism: Homo sapiens
Source: Harmonizome
SNP-phenotype associations curated by ClinVar users from various sources

## Growth deficiency and mental retardation with facial dysmorphism
Genes: KMT2A, SMC1A

## Raine syndrome
Genes: FAM20C

## Ataxia, sensory, autosomal dominant
Genes: RNF170

## MUCOPOLYSACCHARIDOSIS, TYPE VI, SEVERE
Genes: ARSB

## Autosomal dominant progressive external ophthalmoplegia with mitochondrial DNA deletions 1
Genes: POLG

## Lynch syndrome I:Lynch syndrome
Genes: MSH2

## Severe combined immunodeficiency, autosomal recessive, T cell-negative, B cell-positive, NK cell-negative
Genes: JAK3

## Erythrocyte lactate transporter defect
Genes: SLC16A1

## Beta thalassemia intermedia
Beta-thalassemia (BT) intermedia is a form of BT (see this term) characterized by mild to moderate anemia which does not or only occasionally requires transfusion. (Orphanet Rare Disease Ontology, Orphanet_231222)
Genes: HBB

## Sphingolipid activator protein 1 deficiency
Genes: PSAP

## Fructose-biphosphatase deficiency
Genes: FBP1

## X-linked mental retardation, with or without seizures, ARX-related
Genes: ARX

## Congenital secretory diarrhea, chloride type
Genes: SLC26A3

## Hermansky-Pudlak syndrome 7
Genes: DTNBP1

## Polyendocrine-polyneuropathy syndrome
Genes: DMXL2

## Pituitary adenoma, growth hormone-secreting, 2
Genes: GPR101

## Congenital defect of folate absorption
Genes: SLC46A1

## Deficiency of hydroxymethylglutaryl-CoA lyase
Genes: HMGCL

## Familial hypokalemia-hypomagnesemia
Genes: SLC12A3

## Familial type 5 hyperlipoproteinemia
Genes: APOA5

## Renal hypodysplasia/aplasia 2
Genes: FGF20

## Keratitis, autosomal dominant
Genes: PAX6

## Erythroderma, congenital, with palmoplantar keratoderma, hypotrichosis, and hyper-ige
Genes: DSG1

## Arrhythmogenic right ventricular cardiomyopathy, type 10
Genes: DSG2

## Warburg micro syndrome 3
Genes: RAB18

## Immunodeficiency 19
Genes: CD3D

## Cataract 23
Genes: CRYBA4

## Renpenning syndrome 1
Genes: PQBP1

## Bifunctional peroxisomal enzyme deficiency
Genes: HSD17B4

## Maturity-onset diabetes of the young, type 1
Genes: HNF4A


Collection: ClinVar Gene-Phenotype Associations
